RNA lariat debranching enzyme activator activity
Canis lupus familiaris, Gene Ontology annotations

Binds to and increases the activity of an RNA lariat debranching enzyme.

Identifier: GO:0061632
Parent terms: is a ribonuclease activator activity
Aspect: molecular function
Evidence codes: IBA biological aspect of ancestor; IEA electronic annotation

Genes annotated directly (1):
- CWF19L1 (CWF19 like 1, cell cycle control): enables, IBA; IEA
